CMPD-1
Homo sapiens, Probes & Drugs

Targets (11):
- ALDH1A1 (aldehyde dehydrogenase 1 family member A1): biochemical pActivity 4.4
- CYP3A4 (cytochrome P450 family 3 subfamily A member 4): biochemical pActivity 4.5
- KMT2A (lysine methyltransferase 2A): biochemical pActivity 4.9
- LEF: biochemical pActivity 6.0
- MAPK14 (mitogen-activated protein kinase 14): biochemical pActivity 6.48
- MAPKAPK2 (MAPK activated protein kinase 2): inhibitor; biochemical pActivity 6.48; cellular pActivity 6.48
- MAPT (microtubule associated protein tau): biochemical pActivity 4.95
- MEN1 (menin 1): biochemical pActivity 4.9
- RORC (RAR related orphan receptor C): biochemical pActivity 5.57
- SMN1 (survival of motor neuron 1, telomeric): biochemical pActivity 4.9
- TSHR (thyroid stimulating hormone receptor): biochemical pActivity 5.5
